# core mediator complex

Organism: Danio rerio
Source: Gene Ontology annotations
Aspect: cellular component
Evidence codes: IBA biological aspect of ancestor

A protein complex that interacts with the carboxy-terminal domain of the largest subunit of RNA polymerase II and plays an active role in transducing the signal from a transcription factor to the transcriptional machinery. The core mediator complex has a stimulatory effect on basal transcription, and contains most of the same subdomains as the larger form of mediator complex -- a head domain comprising proteins known in Saccharomyces as Srb2, -4, and -5, Med6, -8, and -11, and Rox3 proteins; a middle domain comprising Med1, -4, and -7, Nut1 and -2, Cse2, Rgr1, Soh1, and Srb7 proteins; and a tail consisting of Gal11p, Med2p, Pgd1p, and Sin4p -- but lacks the regulatory subcomplex comprising Ssn2, -3, and -8, and Srb8 proteins. Metazoan core mediator complexes have similar modular structures and include homologs of yeast Srb and Med proteins.

Genes annotated directly: part of, IBA (11):
- crsp7 (cofactor required for Sp1 transcriptional activation, subunit 7)
- med14 (mediator complex subunit 14)
- med15 (mediator complex subunit 15)
- med17 (mediator complex subunit 17)
- med18 (mediator of RNA polymerase II transcription, subunit 18 homolog (yeast))
- med20 (mediator complex subunit 20)
- med31 (mediator complex subunit 31)
- med4 (mediator complex subunit 4)
- med6 (mediator complex subunit 6)
- med8 (mediator complex subunit 8)
- med9 (mediator complex subunit 9)

Identifier: GO:0070847
Synonyms: C mediator complex; S mediator complex
Parent terms: is a RNA polymerase II transcription regulator complex
